Organism: Homo sapiens
Source: Harmonizome dataset InterPro Predicted Protein Domain Annotations
Set type: protein domain
Association: protein-protein domain associations by sequence similarity to domain signatures
Measurement: association by computational motif search

Genes (19):
- ALDH5A1 (aldehyde dehydrogenase 5 family member A1)
- ALDH6A1 (aldehyde dehydrogenase 6 family member A1)
- ALDH1A1 (aldehyde dehydrogenase 1 family member A1)
- ALDH18A1 (aldehyde dehydrogenase 18 family member A1)
- ALDH1A2 (aldehyde dehydrogenase 1 family member A2)
- ALDH3A2 (aldehyde dehydrogenase 3 family member A2)
- ALDH2 (aldehyde dehydrogenase 2 family member)
- ALDH7A1 (aldehyde dehydrogenase 7 family member A1)
- ALDH1L2 (aldehyde dehydrogenase 1 family member L2)
- ALDH3B1 (aldehyde dehydrogenase 3 family member B1)
- ALDH1A3 (aldehyde dehydrogenase 1 family member A3)
- ALDH4A1 (aldehyde dehydrogenase 4 family member A1)
- ALDH16A1 (aldehyde dehydrogenase 16 family member A1)
- ALDH1L1 (aldehyde dehydrogenase 1 family member L1)
- ALDH3A1 (aldehyde dehydrogenase 3 family member A1)
- ALDH1B1 (aldehyde dehydrogenase 1 family member B1)
- ALDH8A1 (aldehyde dehydrogenase 8 family member A1)
- ALDH9A1 (aldehyde dehydrogenase 9 family member A1)
- ALDH3B2 (aldehyde dehydrogenase 3 family member B2)

Gene list: Aldehyde/histidinol dehydrogenase
Link: https://www.ebi.ac.uk/interpro/entry/IPR016161
